# RP6-24A23.6

Organism: Homo sapiens
Source: miEAA, NPInter mature

microRNAs (14):
- hsa-miR-103a-2-5p
- hsa-miR-107
- hsa-miR-150-3p
- hsa-miR-154-3p
- hsa-miR-200b-3p
- hsa-miR-200c-3p
- hsa-miR-30a-3p
- hsa-miR-30b-3p
- hsa-miR-30c-1-3p
- hsa-miR-30d-3p
- hsa-miR-30e-3p
- hsa-miR-338-3p
- hsa-miR-429
- hsa-miR-487a-3p
